Curated Gene Ontology annotations of one organism
Evidence codes: ISS sequence or structural similarity

mitochondrial inner membrane (cellular component, GO:0005743)
- MT-CYB (Cytochrome b): located in, ISS

Organism: Antechinus bellus
